# GOBP_RESPONSE_TO_TESTOSTERONE

Organism: Mus musculus
Source: MSigDB 2026.2.Mm, GO biological process

response to testosterone

Members (46):
- Rnf4 (ring finger protein 4)
- Defb1 (defensin beta 1)
- Cad (carbamoyl-phosphate synthetase 2, aspartate transcarbamylase, and dihydroorotase)
- Hsf1 (heat shock factor 1)
- Cbl (Cbl proto-oncogene)
- Uts2 (urotensin 2)
- Mup11 (major urinary protein 11)
- Ar (androgen receptor)
- Aard (alanine and arginine rich domain containing protein)
- Slco1a1 (solute carrier organic anion transporter family, member 1a1)
- Pln (phospholamban)
- Epo (erythropoietin)
- Calr (calreticulin)
- Spp1 (secreted phosphoprotein 1)
- Hoxa10 (homeobox A10)
- Nkx3-1 (NK3 homeobox 1)
- Gnrh1 (gonadotropin releasing hormone 1)
- Gpi1 (glucose-6-phosphate isomerase 1)
- Dusp1 (dual specificity phosphatase 1)
- Kcnj11 (potassium inwardly rectifying channel, subfamily J, member 11)
- Hoxb13 (homeobox B13)
- Esr2 (estrogen receptor 2 (beta))
- Hoxd13 (homeobox D13)
- Ncf1 (neutrophil cytosolic factor 1)
- Mstn (myostatin)
- Car9
- Tbxa2r (thromboxane A2 receptor)
- Gba1 (glucosylceramidase beta 1)
- Avp (arginine vasopressin)
- Csnk2a1 (casein kinase 2, alpha 1 polypeptide)
- Hmgcs2 (3-hydroxy-3-methylglutaryl-Coenzyme A synthase 2)
- Sirt1 (sirtuin 1)
- Edn1 (endothelin 1)
- Hoxa11 (homeobox A11)
- Tspo (translocator protein)
- Cdk4 (cyclin dependent kinase 4)
- Hoxa13 (homeobox A13)
- Elk1 (ETS transcription factor ELK1)
- Akr1c18 (aldo-keto reductase family 1, member C18)
- Srd5a2 (steroid 5 alpha-reductase 2)
- Psph (phosphoserine phosphatase)
- Slc39a9 (solute carrier family 39 (zinc transporter), member 9)
- Adh1 (alcohol dehydrogenase 1 (class I))
- Mup1 (major urinary protein 1)
- Cflar (CASP8 and FADD-like apoptosis regulator)
- Cacna1b (calcium channel, voltage-dependent, N type, alpha 1B subunit)

Exact source: GO:0033574
